Gene set: PAK1IP1
Species: Homo sapiens
Database: Enrichr library BioPlex 2017
Set type: proteins that physically interact with the named protein or belong to its complex
Resource: http://bioplex.hms.harvard.edu/

Genes (12):
RPL18, WDR46, CNBP, ZNF2, PPAN, H1-4, PRR11, RBM34, DGCR8, RPL30, RBM4, RPL37A
